Organism: Homo sapiens
Source: Harmonizome dataset CTD Gene-Disease Associations
Set type: disease
Association: gene-disease associations by manual literature curation
Measurement: association by literature curation

Genes (1809):
LMX1B, NEIL1, APC, LDLR, APOE, APOB, NOS3, CETP, LPL, IRS1, ADRB2, PPARGC1B, PPARA, LIPC, GCG, ADRB3, PPARG, TNF, CAT, HMGCR, CASP3, PTGS2, CCL2, AKT1, NOS2,
TGFB1, BCL2, RELA, IL1B, LEP, VCAM1, ABCB11, FASN, APOA1, EDN1, SREBF1, CASP8, MMP2, ABCC2, HMOX1, IL6, ABCA1, AGT, BAX, ADIPOQ, ICAM1, CYP3A4, CD36, VEGFA, SOD2,
FASLG, SERPINE1, MAPK3, MAPK1, ABCB1, IFNG, IGF1, SOD1, INS, CDKN1A, CPT1A, CYP7A1, MMP9, NFKB1, JUN, SCD, CASP9, HSPA5, NR1I3, BCL2L1, ACOX1, TP53, FOS, NR1I2, CYP2B6,
NR1H3, FAS, CCND1, NFE2L2, FN1, ALB, APP, NFKBIA, CEBPA, MYC, CTNNB1, IL10, NQO1, ABCB4, CYP2E1, CDKN1B, NR3C1, CYP1A2, PPARD, CYP1A1, COL1A1, GSK3B, CXCL8, ABCG2, CRP,
FABP4, PDK4, CYP3A5, GSR, PCK1, TIMP1, PPARGC1A, PCNA, CYBA, HIF1A, SCARB1, ACACA, TNFSF10, GPX1, APOC3, GSTP1, MAPK9, ABCG5, VIM, DDIT3, NCF1, PARP1, EGFR, THBS1, CYP2C9,
HSPB1, CCN2, CYP4A11, EIF4EBP1, CDK2, BIRC5, HSPD1, GPAM, CPT2, CDK4, CAV1, MAPK8, MKI67, ACADM, UCP2, ACTA2, FABP1, INSR, ACACB, SREBF2, ABCC3, GSTA2, CYCS, ECI1, CYP2C8,
SLC2A2, TFRC, CASP7, EGR1, STAT3, RXRA, LCAT, CCND2, ABCC1, CCNB1, SLC2A1, MTTP, ACE, TIMP2, RB1, ACADVL, PON1, IGFBP4, TLR4, CFLAR, ABCG1, STAT1, GSTA4, CEBPB, SLC2A4,
XIAP, DGAT1, SOCS3, UGT1A1, SIRT1, MTOR, ACLY, POR, HMGCS1, GSTM3, AGER, KLF2, EHHADH, MAP2K1, GPT, TF, FOXO1, EGF, AHR, G6PD, RPS6KB1, FOSL1, SPP1, NPPB, FADS1,
GCLC, IL4, HSPE1, ACAA2, PLAU, CCND3, F2, IL1A, ALAS1, GADD45A, HMGCS2, IRS2, ALAD, ALDH1A1, STAR, PKLR, ALPL, MPO, HSD17B4, GSTA1, LCN2, IGFBP1, SLCO1B1, BDH1, CCNE1,
ATF4, RUNX2, MMP1, PEX11A, CKB, CCNA2, ALPI, ANXA2, CYBB, NOX4, XDH, CXCL12, EIF2AK3, DNMT1, BGLAP, CYP8B1, COL3A1, SLC16A1, ESR1, ACADL, RAF1, HSPA1B, KDR, BMP2, FDFT1,
NR1H4, UCP3, CCL5, SERPINE2, KLF6, NR0B2, ECH1, ALDH3A2, CXCR4, GSTA3, XBP1, GSTM1, FSHB, RPS6, CTSB, HGF, CXCL1, SLCO2B1, BID, DECR1, NR1H2, UGT1A6, BNIP3, JUNB, PRL,
SLC22A5, CD14, GAPDH, CYP27A1, TOP2A, TIMP3, IGF1R, BAD, HNF4A, ADM, NCOA1, NPPA, RAC1, ATF3, G0S2, APOA4, ANXA5, NPHS1, SLC27A1, COL18A1, PRKCD, CYP1B1, FDPS, ACSL5, NR4A1,
CREB1, CDK1, IGFBP3, EDNRB, TH, ME1, CPT1B, HSP90B1, FABP2, TPM1, SELE, LHB, CXCL10, GEM, LDHB, HACL1, F3, CYP17A1, ADAM9, G6PC1, ESR2, JUND, HSPA8, PRKAA1, SP1,
MGMT, PNPLA2, ID2, ATP5F1B, CALR, SULT1A1, PTEN, IL5, EPHX1, IL2, TNFAIP3, LDHA, BIK, SLC25A5, MMP3, ANXA3, FGF21, CSF2, MAPK14, THRSP, SQSTM1, ACAT1, VCAN, FGF2, SMAD3,
GPC1, COL1A2, HSP90AA1, FADS2, APEX1, TNFRSF10B, MCL1, CS, ELOVL6, CASP1, SLC27A2, ORM1, RETSAT, ALDOA, KEAP1, BGN, ID1, ACSL1, ODC1, CITED2, DBI, ANGPTL4, TXNIP, KRT8, CROT,
SLC22A1, MGST1, DGAT2, CDH1, MAP1LC3B, FBP1, ABCC6, INSIG1, BIRC3, CTSH, IGFBP7, FMO1, SLC2A3, BAK1, PECAM1, VDR, NDRG1, CASP12, PLA2G2A, NFKBIB, MMP7, OAT, PCSK9, SGK1, HAL,
ROCK1, HADHB, MYH10, SQLE, ENO1, PRDX2, SLC3A2, BCL2A1, E2F1, IGFBP5, TJP1, COL4A1, PLTP, SERPINA3, ANGPT1, EDNRA, AGTR1, HADH, IL18, PLAT, ELOVL3, NCF2, VDAC1, CYP2C19, MT-CO1,
SLC25A20, LIPE, HSPA9, CD44, GJA1, MAP2K3, ATP2A2, HSPH1, TNFSF11, CD40, CTSD, CASP6, MGLL, GPD2, CA2, HSDL2, SERPINB2, VLDLR, BDNF, GHRL, ALDH2, RHOA, PTK2, ID3, ACAA1,
TNNC1, OLR1, HADHA, MYH6, HDAC1, SMAD2, ADIPOR1, GSN, BCL2L11, BIRC2, TYMS, IL2RA, CYP4B1, ASNS, SLC2A5, HSPA4, IFNA1, IFRD1, ITPR1, MCM2, MSMO1, DHCR7, RBP4, ACOT1, FGF7,
FKBP4, DIO2, VASN, NPY, GPX3, SLCO1B3, SLCO2A1, GOT1, TGFB2, UBC, CBR1, GSTM2, PRKCA, SRC, MAOA, CHCHD10, DNAJB1, RHOB, PTGS1, GSTT1, ITGB2, PRLR, CSRP3, IVNS1ABP, WEE1,
CCL3, NGF, NME1, AQP3, PDIA3, ANGPT2, MMP13, IKBKB, GCLM, TXNRD1, CYP2D6, MME, AKT2, TRIB3, ACMSD, EGR2, ORM2, DLD, COQ8A, MAPT, CHEK1, H2AX, GDF15, IL12B, SLC20A1,
SPARC, ACTB, C3, ACO1, GSTT2, CES2, CAV3, SESN2, MYLK, NUCB2, HBEGF, DDIT4, HP, SERPINH1, KLF10, ABCD3, FMO5, CSF1, HSD11B1, TGFBR2, ARG1, ALDH1B1, AVPR1A, HMGCL, DCN,
DPP4, DUSP10, GLUL, AIFM1, FABP3, MAOB, PKM, S100A8, PAH, ITGB1, GPX2, TPI1, DUSP1, RARA, MDM2, CYP7B1, CRAT, UGP2, COL6A3, LIFR, JAK2, HSF1, ATP1A1, GCK, MMUT,
STX3, ALDH9A1, MMP10, GADD45B, HSPA1A, FTH1, CYP19A1, CYP24A1, S100A6, MAP2K2, GPD1, CYB5R3, MT1A, APOA5, FGB, MT2A, BECN1, KLF4, SFXN1, ITGAV, VNN1, CDO1, ETS2, ALDH1A2, ITGAM,
IGF2, TNFRSF1B, CCNB2, E2F3, ST3GAL1, ST3GAL5, UGT1A9, PLIN4, LSS, PPP1R15A, VEGFD, TNFRSF1A, NRP1, PRDX6, NAMPT, TAP1, ZWINT, IL1RN, UGT2B17, PDX1, ETFB, LBP, PSMC3, NDUFS2, EIF2S1,
SUCLG1, RETN, PON2, MBP, PTTG1, CYB5A, KCNJ8, NUPR1, SNCA, BSG, PLN, TK1, FLT1, NDUFV1, TTR, CFTR, ELK1, CNN1, VTN, IL12A, ERBB2, CTSL, STIP1, FBXO32, PEMT,
SOD3, KRAS, CFB, PDK2, PHYH, TFAM, RAMP1, ENPP1, LEPR, TMSB4X, FOXA1, SYNPO, MRAP, IRF1, HK2, BDKRB2, GADD45G, CCL7, LYZ, ASPH, C1S, S100A9, LRPAP1, ATF6, CBS,
CREBBP, HRAS, SELP, EP300, HSPA2, APOC1, ABHD14B, HAVCR1, TUBGCP3, PDGFRB, NR1D1, IL1R2, SLC9A3, PDGFB, PROCR, ST6GAL1, DCLK1, DEPP1, LMCD1, SRM, FGF1, NUSAP1, RGS2, PLA2G4A, CPN1,
TUFM, CYP3A7, BUB1, CDC42, MCM4, CP, PRKCE, RAD51, STMN1, PDK1, PDCD4, CX3CL1, PC, ASGR1, JAK1, CYP51A1, SLC22A2, APAF1, EPHX2, GPLD1, CKS1B, TALDO1, INSIG2, ARNT, MYH7,
NOS1, PAPSS2, PLK3, MVP, SLC25A4, CHUK, BRAP, NDUFB7, ACOT12, TMT1B, KIF20A, TERT, ITGA2, AXL, SLC22A4, APOA2, TNFRSF10A, CYP26A1, TLR2, PSMA6, PRDX1, RELN, NUCLEOLIN, TFPI, MIR21,
GHR, TXN, HPRT1, IGFBP2, DIABLO, ENC1, COX11, SMAD4, ACADSB, ALDH4A1, RRM2, SORD, ECHS1, CENPE, ACOT2, SCP2, SAA2, ETFDH, LIF, ABCG8, BHLHE40, SHISA5, FABP7, AGTR2, SNX10,
BCR, PYGL, ANPEP, DRD2, PLOD3, SLC6A13, FBXO30, HSPA4L, WNT5A, SDC2, LGALS1, SLC10A1, NEK2, NDRG2, DNAJC3, CACYBP, CCPG1, CDKN2A, LMNA, HPGD, AR, RGS16, CKM, SDS, ETFA,
FSCN1, HNRNPDL, HSP90AB1, GPX4, MCM7, CD40LG, CRYAB, CYP11A1, COL6A2, NET1, STEAP4, GLS, RBL2, MPC2, ECHDC3, CES1, IDI1, AURKB, INHBA, F2R, HMGB1, MMP14, NAT8, STK11, ACADS,
PTMS, UQCRC1, TAGLN, CFD, ACAT2, HEXB, MVD, ACP5, F5, PGD, FKBP5, TM4SF1, PTPN1, SESN1, FCGR2B, CLU, ACHE, NFKB2, NEDD9, LITAF, AGXT, CSAD, HIGD1A, LIPG, CDK5,
AGXT2, SULT2A1, FOXO3, EIF2A, AVP, NT5DC2, GRB14, FZD2, CCT5, PMAIP1, RELB, DES, UGCG, REEP3, BTC, DIO1, LOX, RARB, PCK2, CEL, LRP2, WSB1, FOXQ1, FAH, SORL1,
XRCC1, KLF5, SELENBP1, SPHK1, STC2, UCP1, ECI2, OPLAH, TOP1, EPOR, PIK3R1, LGALS3, CD9, IRF9, CAPN2, CD68, ABCC5, QDPR, MSH3, MB, SLC34A2, SAA3P, USP18, ACOX2, CEBPD,
ABL1, SKP2, GAS6, YWHAB, CIDEC, DNAJB6, ITIH3, SORT1, IL33R, UGT1A7, NPHS2, SDHD, CXCL2, PKP4, FOXA3, COX7A2, GFAP, GLO1, IGFALS, ANKRD1, TNFAIP2, ESRRA, PA2G4, NFIL3, CLDN1,
NKAIN1, NDUFA8, ABCC4, PRKCB, SEC63, GRB10, GJB1, DNMT3A, RBP1, P4HB, IDH1, TNFRSF11B, HSD11B2, EPO, CDC20, CAMK2A, ERN1, S100B, BBC3, AQP2, TBK1, PCYT1A, CRYAA, UQCRFS1, PSAT1,
MAP2K6, CDKN2C, TRADD, IER2, TMEM97, DNAJB4, BRCA2, KNG1, NDUFS8, LY6D, SMAD1, SNAI2, NDUFS3, PLD1, ATP1B1, DUSP6, ACO2, DNAJA1, FABP5, TGM2, PSRC1, APCS, CCNG1, SRD5A1, FADD,
BCAT2, RPA3, ADAMTSL4, OSMR, SAA1, IER3, PLK1, CXCL5, TNC, TMSB10, GPER1, TNFSF9, H2BC5, PRKAB2, BACE1, OSBPL1A, HIBCH, TOR3A, TUBB2A, COX8A, STAT6, ADH1A, TFPI2, TEK, RPL32,
HIPK2, PPP2CA, MXD1, S1PR1, DAG1, NEDD4L, TM4SF4, ATG7, DECR2, CHEK2, BTG1, GAD1, CCR2, ADORA2A, SLC1A2, BRCA1, HSPA1L, VNN3P, ECE1, HMOX2, AK4, ERP29, SELENOP, PLIN2, MLXIPL,
ANGPTL2, DBT, FLOT1, ITGB3BP, GCKR, MPEG1, MAP3K14, RBL1, RNASE4, MGP, ENO3, N4BP2L1, SOS1, PFKP, ATF5, PGAM1, MAP1LC3A, DNAJB9, MUC13, CCDC50, ADIPOR2, CENPA, UBE2C, SGK2, CRY1,
IDH2, IFIT3, TTK, THRA, AURKA, SLC40A1, GGT1, ZNF552, CISH, LAMC2, UBE2D3, HNRNPH2, LIMA1, COX6B2, PPM1B, FKBP2, ZFP36, PGK1, CDKN1C, PHLDA1, SDHA, GSTM4, RNASEH2A, MAP4, SIAH2,
ANP32E, PRKD3, DMAC2L, DAXX, GULOP, CYC1, POU5F1, HSPB2, SMPDL3B, ITGAL, PLA2G7, MRPS6, MGST3, NABP1, RACGAP1, AQP1, CASP4, ATM, GNAS, ALOX5AP, NRF1, GATA6, NDUFV2, FBP2, SKAP2,
ATP5PO, FBLN2, MIR146A, CGB3, PRDX3, DHRS3, TIMM8A, KIF23, SERPINB9, FBN1, MAD2L1, PMEPA1, RHOU, SP3, BMP7, FCGR2A, DDX17, SOAT1, PBK, CD74, ACSS2, MRPL4, LEAP2, ITGA3, DSC2,
LRG1, CTSS, RRM1, TCF4, CHAC1, PROC, NPC1, HSPB8, FZD7, PSEN1, SDC4, TTPA, CMBL, EFNA1, SLCO4A1, MIF, MASP1, PIK3C2G, NUCB1, MLYCD, SHB, PLIN5, INHBC, DMPK, UGT2B28,
PDIA4, PLA1A, HPN, CLCN3, EIF1, TIMELESS, IRAK2, ACSL6, HAO2, BCL6, LMNB1, ASS1, PRKCZ, NTS, CDK6, OPTN, ACTN1, ERO1A, HNMT, NRP2, RFC5, CAV2, DMBT1, AGR2, UBB,
DNAJA2, CASP2, MBL2, SULT1E1, EMP1, NGFR, MAP3K1, HERPUD1, NDUFB3, GDE1, RCBTB2, POLD2, GPCPD1, IFNB1, ADAMTS1, DCK, IL1RAP, KLK1, RBPMS, TAT, MAFF, STX2, SMPX, CXCL6, AMHR2,
CTNNA1, SHMT1, GPAT3, ASPA, OGG1, GDA, SLC25A10, ILK, REN, ERBB3, IL11, NR4A3, FOSL2, PLG, COX5A, ISYNA1, PENK, ENTPD5, PFKL, PRDX4, GBE1, PTPRD, DKK1, WNT10B, BHMT,
AMOTL2, IMPACT, AKR1A1, PJA2, QPRT, NPC2, AXIN2, SPON2, CRYZ, LY6E, THBD, LZTR1, INHBE, SAT1, CDCA5, BCL2L2, AHSG, RRM2B, PNRC1, RPS27A, CD2AP, COMT, WDR46, DEPTOR, EEF1A1,
NCOA2, GRN, CFI, DYNLL1, CALD1, KIF15, SLC37A4, CSRP2, NSDHL, GUSB, C5AR1, ATL2, PEG3, SLC39A7, SCNN1A, CD38, MYD88, NPM1, AK2, PPL, SLC5A1, ALDH3A1, SLC5A5, KCNIP3, SOCS7,
CRTC2, MAP1B, TNFRSF21, TRAF2, NQO2, FDXR, ITGB3, NPC1L1, PPT1, MR1, RNF19B, DSG2, IFNAR2, KRT19, PIK3CA, PRSS8, TOB1, SLC17A1, FKBP1A, FAT1, THNSL2, CKAP2, SH3BGRL, DARS1, NDUFA13,
AHCY, TIMM8B, PDZK1, MN1, PAICS, STK17A, TFF3, DHCR24, SLC11A2, CLPS, TCP1, IGF2R, TBXA2R, CDKN3, SDF2L1, NUF2, CD63, ALDH7A1, UNG, PGF, ADORA2B, AFP, UQCRB, IDH3B, SP7,
SLC26A1, SUCLA2, YRDC, BCL6B, TIMM23, UGT1A3, DHRS4, PTPRF, CSK, PLK2, BDKRB1, CDT1, RSAD2, ELN, NCAPG, KIF3A, COL15A1, SERPINF2, SERPINA10, DRD1, SMTN, IRX3, PARP8, HSD3B2, UGT1A10,
ADAM17, OGDH, POSTN, SLC39A8, C1QA, AKR7A3, CREM, HMGB2, PNLIP, SELPLG, MC1R, OPA1, P2RX2, ABTB2, RGS19, CYP2R1, KCNK5, CDCA7L, KLHL21, TIMM9, NFE2L3, LACTB2, FRMD4B, GAMT, BMAL1,
COL5A1, MAP2K4, FGFR4, ERCC1, HBB, POMC, CDC6, NHERF1, TPX2, CD47, TRIP13, FMO3, BAIAP2L1, BAG2, TIMM17A, ATP6V1E1, SLC25A19, UGT2B7, PLA2G12B, EDA2R, CMKLR2, OCLN, BCL3, GMNN, UGT1A8,
TFF1, PITPNC1, CLMN, FMR1, MAP3K12, VEGFB, PPP1R2, SLC25A33, NDUFA3, IL24, TXN2, TPM4, OSGIN1, GSTK1, DPYD, MCM6, LRP1, PLOD2, BCAT1, RTN4, RASD1, ITGA2B, BTG2, SLC2A9, SERINC2,
SLC7A9, DNAJC12, UCK2, SLC25A13, FAM107A, KCNH2, ABAT, PHLDA2, RRAD, CDH2, ACAN, YWHAE, S100A13, DBP, CD3D, CTPS1, KRT23, S1PR3, VASP, CEACAM1, TNFRSF12A, TSC22D1, ITGB4, FHL1, REL,
ECT2, FHL2, PGS1, H3C8, CYP4A22, OIT3, ADH6, HSD3B1, EFCAB7, COX6A1, SDHB, MYL1, KITLG, COX6B1, NDUFAB1, SLC12A1, CADPS2, S100A1, RBMS1, NGEF, CCNE2, BLVRB, EZH2, ACSL4, LPIN1,
KLK3, WNT4, AQP4, C1QB, HOPX, HILPDA, CPQ, SLC51B, RARRES2, MYL2, COX17, PRKCI, SARDH, NUDT1, RORA, CANX, SDC1, BMP4, PTX3, AKAP12, C8G, WBP1L, GPRASP3, RAD54L, TIMM10B,
IL2RG, ACTR3, AJUBA, ACOT7, OAF, FAM107B, SUCLG2, PPP3CA, ETS1, CLDN4, ACTA1, PROM1, ACSL3, DHFR, PROS1, PSMD4, CAVIN2, CDK5R1, CX3CR1, CSE1L, PRKAB1, FGL1, CLGN, RPL17, RECQL4,
PPM1A, ICAM3, CTRL, TMEM14C, SH3BGRL2, TRIM11, ACOT8, FOXM1, ALDH6A1, MAF, AOX1, PDP1, TMEM37, C8B, P2RX4, TSKU, CSF2RB, SULF1, EI24, CRELD2, TCF3, TOMM20, MANF, BAAT, RHOQ,
PNPLA3, SLC38A2, GATM, RXRB, LTA, GATA4, GBP2, RGS4, KIF11, BBOX1, RORC, MMD, SULT1C2, NNMT, MEOX2, IL17RB, ADCY7, ABHD2, LRRFIP1, SCPEP1, HPCAL1, KLF15, SEMA3C, SERPINA4, RASA2,
PTPRH, AMY2A, AKR1B10, VWF, ACTG1, SOX4, IFIT1, SLC1A3, UPK2, TRIM15, CCL20, COL2A1, HSD17B11, RAPGEF4, ITIH4, PLAAT3, TCF7L2, PPBP, IMPA2, RANBP1, PTGDS, CXCL3, TUBB3, CTSC, UMOD,
CSN2, ASB2, NUP107, ANKRD46, SLC39A5, FDX1, GZMA, GLI1, NR0B1, GSDME, IFI44, HDAC5, SLC10A2, GYS2, LGALS8, BMP1, TMT1A, PON3, POLA2, MAP2, S100A10, SMAD7, PFKFB3, GRIN1, FANCI,
RPA2, FADS3, MDM4, MEF2A, KDELR3, HSPB6, CADM1, PTH1R, MXI1, CDC25C, CENPF, ARC, TP53I11, ADAM15, MRPS18A, MRPS28, ACTR2, NRAP, OAS3, SKIC8, PNLIPRP1, PRUNE1, LONP2, FRMD8, SOX9,
NARF, ANKRD28, MIS18BP1, SLC15A1, ALOX12, NDUFS1, PRKAR2B, PCSK6, AQP7, GK, GPT2, SPSB1, HTRA2, HSD17B2, VEGFC, CCK, MET, DCUN1D2, SMPD1, DCT, PTHLH, CDCA7, CRISPLD2, PFKM, CD55,
HAMP, QSOX1, CHPT1, TPM3, NAB2, DNMT3B, APLP2, GM2A, ALDOC, NAPEPLD, CELA1, PRRC2A, MRPL16, SEC11C, SLC38A10, ANGPTL6, SEPTIN6, TIMM10, FKBP8, CREB3L2, EXOSC5, SMURF1, GPNMB, SERPINC1, DUSP5,
STOM, INHA, ANKRD37, SORBS1, PDHA1, SERINC3, DDB2, SHMT2, FLNB, KAT2B, SLC39A10, DBN1, KIF22, IVD, CAD, ENPEP, CCNL1, ATP5MC1, TGFA, TGFBI, C4B, EMP3, APLN, GATA3, MYBPH,
SRR, C2CD2, FBXO21, ACAD11, AKAP8, NIN, CALM1, SLC7A11, MSN, ZNF117, NBN, ENDOG, PSMA5, GRPEL1, EIF4G1, PRODH, NME2, PDLIM1, PGRMC1, STAT2, MB21D2, NKIRAS2, GH1, GLTPD2, FMO4,
GRPEL2, COPG1, BRCC3, PGLS, NEDD8, RBCK1, ARIH2, TRAF6, NME6, CCDC88A, DCXR, SIRPA, MMP12, TES, PAK1, PMP22, CCN1, PTP4A1, CSF3, PSMD1, C9, KL, HDAC2, SLC39A4, PDLIM7,
GFRA1, GC, GOT2, ANXA1, SLC7A5, MAP3K5, GAP43, SURF1, FKBP3, MCFD2, NTN4, MRPL13, KDSR, PLXNC1, ECHDC2, SOX13, SH3YL1, ASB13, SLC25A11, PGR, PSMB2, TDO2, UMPS, PTGES, TPD52L1,
SLC4A4, PTPN6, SLC25A25, ATP8B1, TPD52, TUBB2B, BUB1B, MIR324, HM13

Set: Hyperlipidemias
Link: http://ctdbase.org/detail.go?type=disease&acc=MESH:D006949
